intracellular triglyceride homeostasis
Homo sapiens, Harmonizome dataset GO Biological Process Annotations 2023

Any process involved in the maintenance of an internal steady state of triglyceride within a cell or between a cell and its external environment. (Gene Ontology, GO_0035356)

Link: http://amigo.geneontology.org/amigo/term/GO_0035356
Set type: biological process
Association: gene-biological process associations from curated gene annotations
Measurement: association by literature curation

Genes (7):
- C1QTNF3 (C1q and TNF related 3)
- DGAT2 (diacylglycerol O-acyltransferase 2)
- FITM2 (fat storage inducing transmembrane protein 2)
- FUNDC2 (FUN14 domain containing 2)
- NR1H4 (nuclear receptor subfamily 1 group H member 4)
- SIRT1 (sirtuin 1)
- XBP1 (X-box binding protein 1)
